GO term: IMP cyclohydrolase activity
Species: Candidozyma auris
Database: Gene Ontology annotations
Description: Catalysis of the reaction: IMP + H2O = 5-formamido-1-(5-phosphoribosyl)imidazole-4-carboxamide.
Identifier: GO:0003937
Parent terms: is a cyclohydrolase activity
Aspect: molecular function
Evidence codes: IEA electronic annotation

Genes annotated directly (1):
- CJI97_002511: enables, IEA
